Transcription factor: ZKSCAN7 (zinc finger with KRAB and SCAN domains 7)
Species: Homo sapiens
Database: ChEA3 tissue library, lymphatic
Content: genes co-expressed with the factor in samples of this tissue

Co-expressed genes (300):
ZNF345, ATXN7L3B, RRN3P3, RP11-248C1.3, MLLT11, STARD5, STPG4, SGO1, ANOS2P, ZNF154, PRPF18, CHMP4A, RBM4B, ZNF718, ZNF550, RP11-466F5.6, PIGBOS1, RP3-370M22.8, RP11-204M4.2, IDSP1, FAM86HP, XKR4, RP1-274L7.4, RPSAP41, WDR89,
ZNF512, MCRIP2P1, RP11-643G16.4, ZNF596, ZNF785, RP11-451G4.2, RP11-15H20.8, ZNF415, CASP8AP2, OR7E126P, RP11-252A24.2, SHQ1, TET1, NFATC3, CHFR, RP11-645C24.4, RP11-475I24.9, MS4A15, ARK2N, AP000304.12, SFTA3, SPDYE1, RP11-106M3.2, PRIM2, RP11-613H2.1,
AC131097.4, BCORP1, PGAM2, ZNF337, ANTXRLP1, NSUN6, SPDYE18, LIAT1, RP11-206L10.8, ANTXRL, RPL29P23, AC090958.5, GHRL, AC243587.1, HMGN2P5, TIMM23B, HAUS5, ACSM5P1, NKX2-1, FAM86FP, SLC25A24P1, SUZ12P1, CREB1, RP11-192I24.1, MRPS31P4,
LINC00680, RP11-551L14.8, RP11-69A21.2, RP11-508N22.9, TRIM17, MED28P7, SPINK7, XXBAC-B33L19.15, AGAP13P, ANKRD62P1, CCL27, BMS1P2, SMIM8, AC092835.2, GAS2L1P2, WEE2, RP11-15B24.3, AC007228.8, TEX21P, SPDYE15, RP11-401E9.3, KIZ, AL450992.6, ZNF137P, RIOX1,
FAM238A, TRDJ2, ERICH6, RP5-1065J22.4, RP11-301M17.1, TRBV27, TG, UBE2Q2P11, BMS1P7, PARGP1, LRRC77P, THTPA, FAM238B, RP3-465N24.5, WASHC2FP, ADAM6, CCDC179, DIS3L, RP11-65N13.6, POLR1H, CSNK1G1, UBE2Q2P2, IGHVII-44-2, NOL12, LGALS17A,
MIPEPP3, RPL7P42, HMGN2P28, ERVK3-1, BMP8A, TM4SF19, HEATR4, AP002884.2, ERCC4, MRPS31P5, NCOR1P1, TTC36, ENPP7P14, CBR3, RP11-403F21.4, RP1-283E3.4, CXorf49, CXorf49B, FADD, KRTAP5-11, ENPP7P1, OR1R1, RP11-402P6.9, PFN1P8, RP11-89K11.1,
ZBTB35, TRAJ53, RGPD3, AC005154.7, IFT70B, RP11-100G15.10, VENTXP6, RPL23AP53, TRAJ54, TRAV8-3, OR10R2, RP11-885B4.2, RP11-294C11.3, MUC22, SAPCD1, RP11-343C2.9, C10orf143, RP11-146B14.1, OFD1P6Y, RP11-794P6.2, ENPP7P3, RP11-402P6.13, PGBD4P3, LAT, RP11-404O13.4,
TRBV11-3, MRPL46, WASHC2EP, ZC3H10, OR10R3P, LMO7, DCP1A, RP11-1023L17.1, ZNF839, RP11-98J23.2, TRBV11-1, UBE2Q2P1, ZNF969P, RP11-141C7.5, MAZ, ERLEC1P1, CTD-2313N18.7, RP11-128B16.5, CALML3, RP11-986G18.3, OBI1, OR7E106P, CTD-2547E10.6, HMGB3P20, H1-12P,
LDC1P, DIS3L2, SSUH2, AC092573.2, PTP4A1P6, ZNF605, RP11-58E21.1, BEND3P1, ADPRHL1, RP5-875O13.6, AC130709.1, AC007389.1, LRRC37A6P, IGLL1, CROCCP2, TUBA1B, FAM25A, DEFB109B, BLID, RHOF, OR10G2, KLF17P2, PRSS3P3, OR52V1P, ZNF518A,
SLC71A3P, RP11-303G3.6, CFAP99, PPP2R2D, RP11-119F19.4, TDH, ZC3H12B, ANXA8L1, GUSBP2, DET1, CEP164P1, AKAP17BP, NBPF5P, ARMH4, FIGNL2, CCDC183, AC006116.20, RP11-73B2.6, RP11-346J10.2, TRAV8-5, C20orf204, FGF11, PAGE2B, ANKFN1, RP11-157F24.1,
ST13P15, RP1-302G2.5, KDM4A, LY6L, CDIPTOSP, MYH7, LA16C-306E5.2, RP11-1396O13.1, BMS1P4, FDPSP7, KIF27, LRRC37A, GOLGA8M, CTC-281F24.5, RP4-533D7.3, TRGV2, RP1-172N19.1, RP11-33B1.1, GTF2IP12, AC093642.5, ROCK1, ATP6AP1L, RP11-123K3.4, SUV39H1, FUT4,
RNASE11, DNAJB13, RP6-24A23.6, CLCA4, OSGEPL1, CA3, RP11-27I1.4, SNUPN, VPS11, PFN1P4, CTB-161M19.2, RP4-614O4.11, TRIM26BP, HCG22, OVOL1, RP11-335G20.7, POLR1HASP, ENPP7P7, ATG101, RP11-111F5.5, HSPA14, RP13-726E6.2, CTD-2116N17.1, GJB4, PAIP2
